# phosphoglycolate phosphatase activity (GO:0008967)

Organism: Mus musculus
Source: miEAA, GO Annotations indirect mature

microRNAs (12):
mmu-miR-2136, mmu-miR-466l-5p, mmu-miR-466d-5p, mmu-miR-3062-5p, mmu-miR-743b-3p, mmu-miR-466k, mmu-miR-3089-5p, mmu-miR-704, mmu-miR-1195, mmu-miR-466i-5p, mmu-miR-1938, mmu-miR-743a-3p
